Organism: Homo sapiens
Source: Enrichr library Rummagene transcription factors
Set type: gene sets mined from supplementary tables of open-access papers
Resource: https://rummagene.com/

Genes (74):
NXN APH1A PTPRC PGRMC2 CASP3 ZNG1B PDCD4 SRPK2 NFE2L3 ELOVL4 BRCA2 TUBB CENPE CTDP1 ST3GAL5 RPS10 HNRNPD SYPL1 PLCB1 ZNG1A CEP78 TEX30 SPINT2 SDCBP IKBIP
ZNG1F GOLGA4 TTC9C ZDHHC5 EXTL2 MFN1 MYB PI4K2B PRMT1 BIVM ITGA4 DSTN TESPA1 ADAM17 GGH CD2 SELPLG HIVEP3 DBT PRKCQ ANKRD12 ZNG1E LZTFL1 CYB561A3 ZNG1C
CHD1 BNIP2 DOCK10 RDX EEF2K ABCD3 TNFRSF21 RPIA ITGAV RCBTB2 LRRC8A TFAP2C IFT80 SLC39A8 DNAJC9 PDP2 RNF11 VHL SLA CYLD SOCS7 SNRPF VAV3 GNPDA1

Gene list: PMC10037107-JEM 20221755 TableS6.docx-0-IL4-p E382Q-STAT6 Targets In Jurkats 1 STAT6
Study: PMC10037107
